Relations of Homo sapiens RFX8 in MSigDB transcription factor motif sets, through Pathway Commons

RFX8 has its expression controlled by CEBPG; NHLH1; PRRX2; REPIN1; TCF3.